# GW578748X

Organism: Homo sapiens
Source: DSigDB
Evidence: kinase inhibitor profiling, GSK panel

Targets (2):
- ABL1 (ABL proto-oncogene 1, non-receptor tyrosine kinase): 12.08% of control activity at 1uM; 12.74% of control activity at 1uM; 11.7% of control activity at 1uM; 12.44% of control activity at 1uM
- IKBKE (inhibitor of nuclear factor kappa B kinase subunit epsilon): 3.66% of control activity at 1uM
